# regulation of protein import into chloroplast stroma

Organism: Arabidopsis thaliana
Source: Gene Ontology annotations
Aspect: biological process
Evidence codes: IBA biological aspect of ancestor; IDA direct assay

Any process that modulates the frequency, rate or extent of protein import into chloroplast stroma.

Genes annotated directly (2):
- DAL1 (E3 Ubiquitin ligase family protein): involved in, IDA PMID:23118188; IBA
- ZCF61 (E3 Ubiquitin ligase family protein): involved in, IBA

Further genes annotated to more specific terms (4):
AT2G20920, AT4G32250, CDF1, CJD1

Identifier: GO:1904215
Synonyms: regulation of chloroplast stroma protein import; regulation of protein transport into chloroplast stroma
Parent terms: is a regulation of transmembrane transport; is a regulation of protein transport
Regulates: regulates protein import into chloroplast stroma
Child terms with annotated genes: positive regulation of protein import into chloroplast stroma (4)
